glutamatergic synapse
Bos taurus, Gene Ontology annotations

A synapse that uses glutamate as a neurotransmitter.

Identifier: GO:0098978
Parent terms: is a synapse
Child terms with annotated genes: asymmetric, glutamatergic, excitatory synapse (8)
Aspect: cellular component
Evidence codes: IBA biological aspect of ancestor; IDA direct assay; IEA electronic annotation

Genes annotated directly (3):
- CASKIN1 (CASK interacting protein 1): is active in, IDA (part of retina) PMID:25123431; IBA; IEA
- PRSS12 (serine protease 12): is active in, IBA | located in, IEA
- TAMALIN (trafficking regulator and scaffold protein tamalin): is active in, IBA; IEA | located in, IEA

Genes annotated directly: is active in, IEA (209):
ABHD6, ABLIM3, ACAN, ACTB, ACTC1, ADAM10, ADCY1, ADORA2B, AGAP2, AGO2, AKAP9, AKT1, ALS2, ANO1, ANO2, AP2B1, AP3M2, APOE, ARHGAP44, ARHGEF15, ARPC1A, ARPC2, ARPC5L, ARRB2, BRINP1,
BSN, BTBD9, C1QL2, C1QL3, CACNA1A, CACNG3, CACNG4, CACNG5, CACNG7, CALB1, CARMIL3, CASP3, CASR, CDH10, CDH6, CLCN3, CLSTN2, CNIH3, CNNM2, CNR1, CNTN1, CNTNAP1, CORO1A, CORO1B, CPLX2,
CPNE4, CPSF2, CPT1C, CRELD1, CRHR1, CRTAC1, CSMD2, CUL3, DACT1, DAPK1, DCX, DGCR8, DGKE, DGKQ, DIXDC1, DLG2, DLG5, DLGAP3, DLGAP4, DOCK10, DRD4, DROSHA, DVL1, DYNLL2, EEA1,
EGLN1, ELAVL1, EPHA4, EPHA7, EPHB1, EPHB2, FABP5, FBXO45, FGF22, FILIP1, FLRT2, FLRT3, FUS, FXR1, GIPC1, GPC4, GRID2, GRIK3, GRIN2A, GRIN2C, GRM1, GRM2, GRM7, GSK3B, HCN1,
HRAS, HTR4, ICAM5, IGF1, IL1RAP, IL1RAPL2, KIF3B, KIFAP3, LAMA5, LIMK1, LPAR2, LRRK2, LRRTM3, MAP1B, MAPK3, MARK1, MIB1, MLF2, MPP2, MYO6, NAE1, NAPB, NEDD4, NGEF, NOTCH1,
NPTX1, NPTXR, NRN1, NSG1, NTN1, NTNG1, NTNG2, NUDT3, NUMB, NXPH1, OGT, OSBPL2, PAFAH1B1, PAK2, PCDH17, PDE10A, PDXP, PFN2, PGRMC2, PIAS1, PIAS3, PIP5K1C, PLEKHA5, PLG, PLPPR4,
PLXNA1, PLXND1, PPFIA3, PPFIA4, PPP2R1B, PPP3CB, PRAF2, PRICKLE1, PRKACA, PRKAR1A, PRKAR1B, PRKAR2B, PRRT1, PRUNE2, PTK2B, PTPRO, PTPRS, RABEP1, RAC1, RAP1A, RAP1B, RASGRF2, RELA, RGS7BP, RGS9,
RHOA, ROBO2, RPL22, RPS6KB1, RTN4, S1PR2, SACM1L, SEMA4B, SHANK1, SHISA6, SHISA9, SLC30A3, SPTB, SRCIN1, STX3, SV2A, SYNGAP1, SYNPO, TENM4, THY1, TMEM108, TNR, TRIO, TSPOAP1, UBE3B,
VANGL2, VWC2, WASF3, WDR1, WNT5A, YWHAH, YWHAZ, ZDHHC17, ZDHHC5

Genes annotated directly: is active in, IBA; IEA (15):
- ACTBL2 (actin beta like 2)
- BCR (BCR activator of RhoGEF and GTPase)
- C1QB (complement C1q B chain)
- CBLN1 (cerebellin 1 precursor)
- CNKSR2 (connector enhancer of kinase suppressor of Ras 2)
- DGKI (diacylglycerol kinase iota)
- DRD2 (dopamine receptor D2)
- EFNB3 (ephrin B3)
- LRFN4 (leucine rich repeat and fibronectin type III domain containing 4)
- LRFN5 (leucine rich repeat and fibronectin type III domain containing 5)
- LRRC4C (leucine rich repeat containing 4C)
- NRP2 (neuropilin 2)
- SLITRK1 (SLIT and NTRK like family member 1)
- SRGAP2 (SLIT-ROBO Rho GTPase activating protein 2)
- TRAF6 (TNF receptor associated factor 6)

Genes annotated directly: is active in, IBA (19):
ABR, ASIC1, CADPS2, CTTNBP2, DBNL, DLGAP1, EFNB2, LOC112445824, LRRC4B, NSG2, PCDH9, PCLO, SEMA3A, SH3GL1, SIPA1L2, SLITRK2, SLITRK4, TENM1, TENM3

Genes annotated directly: is active in, IEA | located in, IEA (6):
NETO2, ATP2B2, NETO1, PTPRD, EPS8, GSG1L

Genes annotated directly: located in, IEA (7):
ABTB3, DLG4, GRIA4, NRG3, PIN1, SLC4A8, SYN2

Further genes annotated to more specific terms (5):
ADGRB3, GRN, PLXNA4, PLXNC1, TMEM240
